microRNA set: CAMKV
Species: Homo sapiens
Database: miEAA, NPInter mature

microRNAs (19):
hsa-miR-3155a hsa-miR-30d-3p hsa-miR-1286 hsa-miR-16-1-3p hsa-miR-1182 hsa-miR-18a-3p hsa-miR-193a-3p hsa-miR-1200 hsa-miR-544b hsa-miR-532-3p hsa-miR-30b-3p hsa-miR-601 hsa-miR-1913 hsa-miR-769-3p hsa-miR-23a-3p hsa-miR-940 hsa-miR-4290 hsa-miR-3173-3p hsa-miR-483-3p
